cytoskeleton organization (GO:0007010)
Caenorhabditis elegans, WormEnrichr library GO Biological Process AutoRIF Predicted zscore

Set type: genes predicted for the term from their co-expression with genes already linked to it

Genes (200):
sdc-3, clec-78, sma-9, zyg-9, Y32H12A.8, cbp-1, B0353.1, nlr-1, lrk-1, rbc-1, dlg-1, gsox-1, H05C05.1, pqe-1, top-2, mel-11, pat-3, ama-1, dpy-28, crb-1, rig-4, mep-1, npp-3, dpy-21, atm-1,
syg-1, fzr-1, wdfy-3, Y75B8A.13, magi-1, hpo-11, cmtr-1, larp-1, sup-26, let-711, set-16, trpp-9, ddr-2, elks-1, smc-4, trr-1, scc-3, xpo-1, vab-10, ceh-44, attf-3, coh-1, fln-2, cdh-4, tmem-131,
gex-3, zfp-1, pqn-65, lam-2, mel-28, sel-2, npp-21, grdn-1, R09E10.5, F39C12.1, sur-2, unc-40, gei-8, unc-44, smc-3, npp-10, dys-1, B0511.12, cpt-1, cip-2A, M03C11.3, unc-33, arid-1, tln-1, spc-1,
sam-10, unc-73, nhl-2, rin-1, tub-2, C06B8.7, mig-38, prp-8, chd-3, ptp-3, jac-1, lst-6, magu-1, apr-1, ajm-1, Y77E11A.7, pole-1, syg-2, Y75B8A.6, fmi-1, wnk-1, ubr-5, osg-1, epi-1, him-1,
hrpr-1, T24B8.7, gck-4, depd-5, sfa-1, set-26, snf-6, Y50D7A.8, sax-2, ten-1, tsct-2, soap-1, plx-2, dhhc-8, mtm-3, pqn-20, lrp-2, cdh-3, tftc-1, pis-1, cnt-2, Y48G1C.8, tol-1, tlk-1, emb-5,
sptf-3, bris-1, lin-13, let-526, src-1, egl-27, dip-2, ZK688.5, vps-50, sma-1, rpm-1, hbl-1, snrp-200, unc-16, lin-36, ssl-1, hmr-1, Y71G12B.13, hmp-1, apc-17, hrpu-1, cnk-1, mab-20, mrck-1, bltp-2,
spt-5, F54B3.1, mask-1, rga-4, lat-1, cdh-1, zoo-1, F46H5.4, sax-3, pezo-1, par-3, gei-4, tcer-1, hgap-2, set-19, let-765, pqn-87, unc-70, csk-1, ani-1, cam-1, lam-1, wve-1, scc-2, vab-1,
sax-7, unc-34, mtm-5, rbc-2, ebax-1, chd-7, pqn-41, Y39G10AR.11, mcd-1, unc-71, gogo-1, pqn-15, icp-1, hmp-2, maco-1, npp-6, plx-1, fhip-1, let-363, vps-15, afd-1, rga-9, ppm-1.D, hecd-1, chc-1
